multivesicular body assembly (GO:0036258)
Mus musculus, miEAA, GO Annotations indirect mature

microRNAs (18):
mmu-miR-466i-3p mmu-miR-26a-5p mmu-miR-3069-5p mmu-miR-3112-5p mmu-miR-1264-3p mmu-miR-669o-3p mmu-miR-362-3p mmu-miR-669a-3-3p mmu-miR-362-5p mmu-miR-125b-5p mmu-miR-5134-5p mmu-miR-1958 mmu-miR-329-3p mmu-miR-124-3p mmu-miR-376b-3p mmu-miR-340-5p mmu-miR-669a-3p mmu-miR-219a-5p
